Organism: Homo sapiens
Source: ChEA3 tissue library, muscle
Content: genes co-expressed with the factor in samples of this tissue

Co-expressed genes (300):
RGS4, MCFD2, ITGA2, IL33, FGF2, ADGRL4, IFNE, SMURF2, IFNWP19, DAW1, INSYN2B, LRP12, YES1, TMEM200A, ANXA10, EIF5A2, GLIPR1, BMAL2, CDH6, CEP170, ENTPD7, FRMD4A, PAPSS2, IFNA13, NEK7,
WDFY1, SERPINB8, SAMD3, NCEH1, NMT2, M1AP, EVI5, SH3RF1, MTDH, SRGN, SGTB, IFNA1, SPHK1, RASSF8, PLEK2, COL13A1, VEPH1, BDNF, YIPF5, NIPA1, SLC39A9, LOXL3, CXCL8, SELENOT, IL6,
STAM2, CAPRIN2, ATP8B1, DYRK3, UAP1, HERC4, ARPC5, ERCC6, HCG4, ATP2C1, HHIP, PAPPA, KIAA1549L, DCBLD2, CCIN, GALNT4, SLC10A7, ATP13A3, ADORA2B, PDCD1LG2, TLR4, CNIH3, RP11-474D14.2, ZMPSTE24, ITGB1,
PIK3C2A, SNX25, ZFP69B, LIF, ARHGAP18, BLID, CD200, CCL26, GCKR, RP11-463D19.2, SLC9A7, RP11-210N13.1, SLC1A1, RAB3B, PROCR, CDCP1, UTP25, SUPT20HL1, RAB22A, CARD6, SLAMF9, CFAP97, SPOCK1, ARSK, MICB,
ANKIB1, UBASH3B, CRIM1, PTGS2, FICD, FCRLB, SEC14L2, CALU, KLF17P2, CMPK1, PLAUR, ANKRD42, UFM1, PDZD8, CT62, UBA6, LYPD1, NMNAT2, SPRED3, NCOA7, HEATR5A, RNGTT, DNAJC3, CDC27, TMED7-TICAM2,
EDEM1, SLC33A1, FAM167A, RBM45, SGPP1, RP11-467J12.2, TCP11L1, FAM169BP, GPR135, NLRP10, SPATS2, CHIC2, ADTRP, COG6, ACSL4, STK17A, TMED7, INHBA, FAM9A, PTPRJ, TMTC3, CUL4B, PTX3, UHMK1, DNAJC1,
HPS5, TMED2, DOCK7, PRSS3, SERPINE1, TOPORS, NAV3, GLTP, TRIM37, RARS1, TP53RK, RP11-717K11.2, SWAP70, ZNF215, PIGN, CD2AP, CALHM5, ARHGAP29, FNDC3B, RP11-598P20.3, POLR3G, TMEM165, XYLB, GOLM2, EDEM3,
CDK17, TMEM87B, ARSJ, DTD2, SLC9B2, LPXN, GFPT1, PAFAH1B2, RELCH, SLC30A6, TMEM181, SPOCD1, IKBIP, B4GALT1, ACTR3, SLC35G2, MTMR2, RIPK2, STX6, TPBG, ZNF229, RASA2, C1GALT1C1, CLINT1, TAF2,
GNG11, STX12, MGARP, STAMBPL1, AHR, B4GALT4, SOCS5, LIPG, FKTN, HIF1A, BTBD10, SLFN5, CSF2, SYT11, GPR150, LMAN1, TFPI, SHOC2, CSNK1G3, PDC, ZNF112, RAP1B, E2F7, SEL1L3, KDELR3,
TENT4B, SEC23A, HFE, CACNG8, ZDHHC13, ATL3, PDE8A, PWWP2A, MYCT1, CCL2, CGREF1, DCAF17, TAOK3, TMX3, RP2, RNF6, ALDH1A3, PNMA2, RCN3, ADAMTS6, FAS, KLF7, RP11-12A20.7, POLH, PGM3,
ATR, SLC38A2, NBPF14, CST2, CXCL1, EVA1A, FCRLA, SOX17, TMOD3, SP100, KATNAL1, TM7SF3, AFAP1, AFTPH, ERCC5, SLFN11, MINPP1, MYO10, MMP14, MACIR, RP11-100E13.3, SLC20A1, DOCK5, CCND1, DPY19L1,
RNF111, GNG12, BICC1, MTATP6P21, AP3B1, ERI1, SLC25A43, ZFP28, ZFP69, DDX10, SOCS4, WNK4, TRPC4, RP3-468K18.6, AXL, HTR1F, RAPH1, KCTD16, UBP1, FAM27E3, MFAP3, DNAJC10, RP11-686D22.3, MGAT2, SEC24A

Transcription factor: ZNF175 (zinc finger protein 175)
